regulation of translation
Homo sapiens, miEAA, miRPathDB GO Biological process mature

microRNAs (83):
hsa-let-7a-5p, hsa-let-7b-5p, hsa-miR-100-5p, hsa-miR-106a-5p, hsa-miR-106b-5p, hsa-miR-107, hsa-miR-1180-3p, hsa-miR-124-3p, hsa-miR-125a-5p, hsa-miR-125b-5p, hsa-miR-126-3p, hsa-miR-130a-3p, hsa-miR-130b-3p, hsa-miR-138-5p, hsa-miR-149-5p, hsa-miR-155-5p, hsa-miR-15b-5p, hsa-miR-16-5p, hsa-miR-17-3p, hsa-miR-17-5p, hsa-miR-182-5p, hsa-miR-185-5p, hsa-miR-186-5p, hsa-miR-18a-3p, hsa-miR-193b-3p,
hsa-miR-196b-5p, hsa-miR-200c-3p, hsa-miR-208a-3p, hsa-miR-208b-3p, hsa-miR-20a-5p, hsa-miR-21-5p, hsa-miR-218-5p, hsa-miR-221-3p, hsa-miR-222-3p, hsa-miR-223-3p, hsa-miR-25-3p, hsa-miR-26a-5p, hsa-miR-27a-3p, hsa-miR-27b-3p, hsa-miR-29a-3p, hsa-miR-30a-5p, hsa-miR-320c, hsa-miR-331-3p, hsa-miR-34a-5p, hsa-miR-34c-3p, hsa-miR-3660, hsa-miR-3678-5p, hsa-miR-378a-3p, hsa-miR-423-3p, hsa-miR-4278,
hsa-miR-4328, hsa-miR-4464, hsa-miR-451a, hsa-miR-4526, hsa-miR-4720-3p, hsa-miR-4748, hsa-miR-484, hsa-miR-486-3p, hsa-miR-494-3p, hsa-miR-505-5p, hsa-miR-518a-3p, hsa-miR-518c-3p, hsa-miR-518d-3p, hsa-miR-548e-5p, hsa-miR-590-5p, hsa-miR-615-3p, hsa-miR-625-3p, hsa-miR-652-3p, hsa-miR-6740-5p, hsa-miR-6777-5p, hsa-miR-6782-3p, hsa-miR-6885-5p, hsa-miR-6889-5p, hsa-miR-7159-5p, hsa-miR-744-5p,
hsa-miR-877-3p, hsa-miR-877-5p, hsa-miR-92a-3p, hsa-miR-92b-3p, hsa-miR-93-3p, hsa-miR-93-5p, hsa-miR-96-5p, hsa-miR-99a-5p
